Organism: Rattus norvegicus
Source: miEAA, GO Annotations mature

microRNAs (2):
- rno-miR-378a-5p
- rno-miR-126a-3p

microRNA set: positive regulation of angiogenesis (GO:0045766)
